Organism: Homo sapiens
Source: Rat Genome Database disease ontology annotations
Evidence codes: IAGP association of genotype and phenotype

Genes annotated directly (1):
- LRRC32 (leucine rich repeat containing 32): IAGP from OMIM; IAGP from ClinVar PMID:25741868

Disease: Cleft Palate, Proliferative Retinopathy, and Developmental Delay
Identifier: DOID:9000539
Synonyms: CPPRDD; LRRC32-RELATED CONDITION
Parent terms: is a proliferative diabetic retinopathy; is a cleft palate; is a Developmental Disabilities
